choline deficiency disease
Mus musculus, Alliance of Genome Resources disease annotations

A nutritional deficiency disease that is characterized by deficiency of choline, which has been associated with development of fatty liver, and possibly has material basis in inadequate intake and exacerbated by a genetic predisposition.

Identifier: DOID:8456
Synonyms: choline deficiencies; choline deficiency
Parent terms: is a Vitamin B Deficiency
Evidence codes: IEA electronic annotation

Associated genes (3):
- Dnmt1 (DNA methyltransferase 1): implicated via orthology, IEA based on Dnmt1 (Rno)
- Dnmt3l (DNA methyltransferase 3-like): marker via orthology, IEA based on Dnmt3l (Rno)
- Mbd2 (methyl-CpG binding domain protein 2): implicated via orthology, IEA based on Mbd2 (Rno)
